Senior-Loken syndrome 6
Mus musculus, Alliance of Genome Resources disease annotations

A Senior-Loken syndrome characterized by the association of nephronophthisis resulting in end-stage renal disease in the second decade of life with retinal degeneration that has material basis in homozygous mutation in the NPHP6 gene on chromosome 12q21.

Identifier: DOID:0061280
Synonyms: SLSN6
Parent terms: is a Senior-Loken syndrome
Evidence codes: IEA electronic annotation

Associated genes (1):
- Cep290 (centrosomal protein 290): implicated via orthology, IEA based on CEP290 (Hsa)
